Organism: Rattus norvegicus
Source: Rat Genome Database disease ontology annotations
Evidence codes: IEP expression pattern; ISO sequence orthology

Genes annotated directly (5):
- Ghrh (growth hormone releasing hormone): IEP PMID:21406516
- Slc12a2 (solute carrier family 12 member 2): ISO from ClinVar PMID:25741868
- Ghrhr (growth hormone releasing hormone receptor): IEP PMID:21406516
- Cdk13 (cyclin-dependent kinase 13): ISO from ClinVar PMID:25741868
- mt-Nd5 (NADH dehydrogenase 5, mitochondrial): ISO from ClinVar PMID:18977334

Disease: Upper Airway Obstruction
A blockage of the upper airway, which can be in the trachea, voice box (laryngeal), or throat (pharyngeal) areas.
Identifier: DOID:9007827
Synonyms: upper respiratory tract obstruction
Parent terms: is a Airway Obstruction
